# AGGCUGG

Organism: Mus musculus
Source: miEAA, miRBase Seed family mature

microRNAs (1):
- mmu-miR-3083b-5p
